GO term: nuclear SCF ubiquitin ligase complex
Species: Candida tropicalis MYA-3404
Database: Gene Ontology annotations
Description: A ubiquitin ligase complex, located in the nucleus, in which a cullin from the Cul1 subfamily and a RING domain protein form the catalytic core; substrate specificity is conferred by a Skp1 adaptor and an F-box protein. SCF complexes are involved in targeting proteins for degradation by the proteasome. The best characterized complexes are those from yeast and mammals (with core subunits named Cdc53/Cul1, Rbx1/Hrt1/Roc1).
Identifier: GO:0043224
Synonyms: nuclear cullin complex; nuclear SCF complex; nuclear Skp1/Cul1/F-box protein complex
Parent terms: is a nuclear ubiquitin ligase complex; is a SCF ubiquitin ligase complex
Aspect: cellular component
Evidence codes: IEA electronic annotation

Genes annotated directly (1):
- CDC4 (SCF ubiquitin ligase complex subunit): part of, IEA
